Organism: Mus musculus
Source: Alliance of Genome Resources disease annotations
Evidence codes: IEA electronic annotation

Associated genes (1):
- Ptch1 (patched 1): implicated via orthology, IEA based on PTCH1 (Hsa)

Disease: holoprosencephaly 7
A holoprosencephaly that has material basis in heterozygous mutation in the PTCH1 gene on chromosome 9q22.
Identifier: DOID:0110876
Synonyms: HPE7
Parent terms: is a autosomal dominant disease; is a holoprosencephaly
